GO term: (2E,6E)-farnesyl diphosphate synthase activity
Species: Canis lupus familiaris
Database: Gene Ontology annotations
Description: Catalysis of the reaction: (2E)-geranyl diphosphate + isopentenyl diphosphate = (2E,6E)-farnesyl diphosphate + diphosphate.
Identifier: GO:0004337
Synonyms: farnesyl diphosphate synthase activity; farnesyl pyrophosphate synthetase activity; farnesyl-diphosphate synthase activity; geranyltranstransferase activity
Parent terms: is a prenyl diphosphate synthase activity
Aspect: molecular function
Evidence codes: IBA biological aspect of ancestor; IEA electronic annotation

Genes annotated directly (2):
- FDPS (farnesyl diphosphate synthase): enables, IEA; IBA
- GGPS1 (geranylgeranyl diphosphate synthase 1): enables, IEA
